NONHSAG027511
Homo sapiens, miEAA, NPInter mature

microRNAs (10):
hsa-miR-136-3p, hsa-miR-146a-3p, hsa-miR-146b-5p, hsa-miR-151a-3p, hsa-miR-331-3p, hsa-miR-371a-3p, hsa-miR-379-3p, hsa-miR-409-5p, hsa-miR-488-3p, hsa-miR-7153-5p
